GO term: purine deoxyribonucleoside triphosphate catabolic process
Species: Macaca mulatta
Database: Gene Ontology annotations
Description: The chemical reactions and pathways resulting in the breakdown of purine deoxyribonucleoside triphosphate, a compound consisting of a purine base linked to a deoxyribose sugar esterified with triphosphate on the sugar.
Identifier: GO:0009217
Synonyms: purine deoxyribonucleoside triphosphate breakdown; purine deoxyribonucleoside triphosphate catabolism; purine deoxyribonucleoside triphosphate degradation
Parent terms: is a purine nucleoside triphosphate catabolic process; is a purine deoxyribonucleoside triphosphate metabolic process
Child terms with annotated genes: dGTP catabolic process (2); dATP catabolic process (1)
Aspect: biological process
Evidence codes: IEA electronic annotation

Genes annotated directly (1):
- NUDT15 (nudix hydrolase 15): involved in, IEA

Further genes annotated to more specific terms (1):
SAMHD1
